Nonsense-Mediated Decay (NMD)
Homo sapiens, Harmonizome dataset Reactome Pathways 2014

Link: http://www.reactome.org/PathwayBrowser/#/R-HSA-927802
Set type: pathway

Genes (106):
- RPS28 (ribosomal protein S28)
- ETF1 (eukaryotic translation termination factor 1)
- RPS3A (ribosomal protein S3A)
- RPS8 (ribosomal protein S8)
- PABPC1 (poly(A) binding protein cytoplasmic 1)
- RPS27 (ribosomal protein S27)
- RPS15A (ribosomal protein S15a)
- RPLP0 (ribosomal protein lateral stalk subunit P0)
- RPL26L1 (ribosomal protein L26 like 1)
- RPL23 (ribosomal protein L23)
- CASC3 (CASC3 exon junction complex subunit)
- NCBP1 (nuclear cap binding protein subunit 1)
- RPS27A (ribosomal protein S27a)
- RPL38 (ribosomal protein L38)
- UPF3A (UPF3A regulator of nonsense mediated mRNA decay)
- RPL9 (ribosomal protein L9)
- RPL12 (ribosomal protein L12)
- RPL36A (ribosomal protein L36a)
- RPL36 (ribosomal protein L36)
- RPS15 (ribosomal protein S15)
- RPL18A (ribosomal protein L18a)
- RPS2 (ribosomal protein S2)
- RPS12 (ribosomal protein S12)
- RPL5 (ribosomal protein L5)
- UBA52 (ubiquitin A-52 residue ribosomal protein fusion product 1)
- RPS26 (ribosomal protein S26)
- UPF3B (UPF3B regulator of nonsense mediated mRNA decay)
- RPS21 (ribosomal protein S21)
- RPS19 (ribosomal protein S19)
- RPL35 (ribosomal protein L35)
- RPS5 (ribosomal protein S5)
- EIF4A3 (eukaryotic translation initiation factor 4A3)
- RPS6 (ribosomal protein S6)
- SMG6 (SMG6 nonsense mediated mRNA decay factor)
- RPL3L (ribosomal protein L3 like)
- RPS14 (ribosomal protein S14)
- RPL30 (ribosomal protein L30)
- SMG7 (SMG7 nonsense mediated mRNA decay factor)
- RPS10 (ribosomal protein S10)
- RPS16 (ribosomal protein S16)
- RPL19 (ribosomal protein L19)
- RPL35A (ribosomal protein L35a)
- RPL15 (ribosomal protein L15)
- RPS11 (ribosomal protein S11)
- RNPS1 (RNA binding protein with serine rich domain 1)
- RPL27 (ribosomal protein L27)
- RPS4X (ribosomal protein S4 X-linked)
- RPL13A (ribosomal protein L13a)
- RBM8A (RNA binding motif protein 8A)
- RPL34 (ribosomal protein L34)
- RPL18 (ribosomal protein L18)
- RPSA (ribosomal protein SA)
- RPS17 (ribosomal protein S17)
- RPS25 (ribosomal protein S25)
- RPL21 (ribosomal protein L21)
- RPS23 (ribosomal protein S23)
- PPP2CA (protein phosphatase 2 catalytic subunit alpha)
- RPL37 (ribosomal protein L37)
- PPP2R1A (protein phosphatase 2 scaffold subunit Aalpha)
- RPL10 (ribosomal protein L10)
- RPL37A (ribosomal protein L37a)
- RPL23A (ribosomal protein L23a)
- RPLP2 (ribosomal protein lateral stalk subunit P2)
- RPL7 (ribosomal protein L7)
- RPL4 (ribosomal protein L4)
- PPP2R2A (protein phosphatase 2 regulatory subunit Balpha)
- RPS29 (ribosomal protein S29)
- FAU (FAU ubiquitin like and ribosomal protein S30 fusion)
- UPF2 (UPF2 regulator of nonsense mediated mRNA decay)
- RPS9 (ribosomal protein S9)
- RPLP1 (ribosomal protein lateral stalk subunit P1)
- RPL24 (ribosomal protein L24)
- MAGOH (mago homolog, exon junction complex subunit)
- RPS13 (ribosomal protein S13)
- EIF4G1 (eukaryotic translation initiation factor 4 gamma 1)
- RPL26 (ribosomal protein L26)
- RPL27A (ribosomal protein L27a)
- RPL32 (ribosomal protein L32)
- RPS20 (ribosomal protein S20)
- RPL6 (ribosomal protein L6)
- NCBP2 (nuclear cap binding protein subunit 2)
- RPL41 (ribosomal protein L41)
- SMG5 (SMG5 nonsense mediated mRNA decay factor)
- RPS24 (ribosomal protein S24)
- SMG8 (SMG8 nonsense mediated mRNA decay factor)
- RPL10A (ribosomal protein L10a)
- RPL39 (ribosomal protein L39)
- RPL29 (ribosomal protein L29)
- RPL22 (ribosomal protein L22)
- RPL28 (ribosomal protein L28)
- GSPT2 (G1 to S phase transition 2)
- SMG9 (SMG9 nonsense mediated mRNA decay factor)
- RPL17 (ribosomal protein L17)
- RPL13 (ribosomal protein L13)
- UPF1 (UPF1 RNA helicase and ATPase)
- RPL31 (ribosomal protein L31)
- RPS18 (ribosomal protein S18)
- RPS3 (ribosomal protein S3)
- RPS4Y1 (ribosomal protein S4 Y-linked 1)
- RPL3 (ribosomal protein L3)
- RPL11 (ribosomal protein L11)
- SMG1 (SMG1 nonsense mediated mRNA decay associated PI3K related kinase)
- RPL7A (ribosomal protein L7a)
- RPS7 (ribosomal protein S7)
- RPL8 (ribosomal protein L8)
- RPL14 (ribosomal protein L14)
